Impaired mastication
Homo sapiens, Human Phenotype Ontology gene annotations

An abnormal reduction in the ability to masticate (chew), i.e., in the ability to crush and ground food in preparation for swallowing.

Identifier: HP:0005216
Synonyms: Chewing difficulties; Chewing difficulty; Difficulty chewing
Parent terms: is a Abnormal oral physiology

Genes with this phenotype in their diseases (52):
- ACTA1 (actin alpha 1, skeletal muscle): Congenital fiber-type disproportion myopathy (ORPHA:2020, occasional)
- ADNP (activity dependent neuroprotector homeobox): Helsmoortel-Van der Aa syndrome (ORPHA:404448, occasional)
- ADSS1 (adenylosuccinate synthase 1): Adenylosuccinate synthetase-like 1-related distal myopathy (ORPHA:482601, very rare)
- AHDC1 (AT-hook DNA binding motif containing 1): AHDC1-related intellectual disability - obstructive sleep apnea - mild dysmorphism syndrome (OMIM:615829, 1/1)
- ALS2 (alsin Rho guanine nucleotide exchange factor ALS2): Infantile-onset ascending hereditary spastic paralysis (ORPHA:293168, very frequent); infantile-onset ascending hereditary spastic paralysis (OMIM:607225)
- CHRNA1 (cholinergic receptor nicotinic alpha 1 subunit): myasthenic syndrome, congenital, 1A, slow-channel (OMIM:601462, 1/4)
- COL13A1 (collagen type XIII alpha 1 chain): Synaptic congenital myasthenic syndrome (ORPHA:98915, occasional)
- COLQ (collagen like tail subunit of asymmetric acetylcholinesterase): Synaptic congenital myasthenic syndrome (ORPHA:98915, occasional)
- EDA (ectodysplasin A): Oligodontia (ORPHA:99798, very frequent)
- EDARADD (EDAR associated via death domain): Oligodontia (ORPHA:99798, very frequent)
- FARS2 (phenylalanyl-tRNA synthetase 2, mitochondrial): Autosomal recessive spastic paraplegia type 77 (ORPHA:466722, occasional)
- FGFR1 (fibroblast growth factor receptor 1): Oligodontia (ORPHA:99798, very frequent)
- GNAI3 (G protein subunit alpha i3): auriculocondylar syndrome 1 (OMIM:602483)
- GREM2 (gremlin 2, DAN family BMP antagonist): Oligodontia (ORPHA:99798, very frequent)
- GRIN1 (glutamate ionotropic receptor NMDA type subunit 1): Bilateral generalized polymicrogyria (ORPHA:208447, occasional)
- H4C5 (H4 clustered histone 5): Tessadori-Van Haaften neurodevelopmental syndrome 3 (OMIM:619950, 1/17)
- HACD1 (3-hydroxyacyl-CoA dehydratase 1): Congenital fiber-type disproportion myopathy (ORPHA:2020, occasional)
- HLA-B (major histocompatibility complex, class I, B): Giant cell arteritis (ORPHA:397, very frequent)
- HLA-DRB1 (major histocompatibility complex, class II, DR beta 1): Giant cell arteritis (ORPHA:397, very frequent)
- HOXB1 (homeobox B1): facial paresis, hereditary congenital, 3 (OMIM:614744, 2/2)
- IRF6 (interferon regulatory factor 6): Cleft lip and alveolus (ORPHA:141291, frequent); Oligodontia (ORPHA:99798, very frequent)
- ITGA7 (integrin subunit alpha 7): Congenital fiber-type disproportion myopathy (ORPHA:2020, occasional)
- LAMA2 (laminin subunit alpha 2): Laminin subunit alpha 2-related congenital muscular dystrophy (ORPHA:258, frequent)
- LAMB2 (laminin subunit beta 2): Synaptic congenital myasthenic syndrome (ORPHA:98915, occasional)
- LPIN1 (lipin 1): Genetic recurrent myoglobinuria (ORPHA:99845, occasional)
- LRP6 (LDL receptor related protein 6): Oligodontia (ORPHA:99798, very frequent)
- MAP3K20 (mitogen-activated protein kinase kinase kinase 20): Congenital fiber-type disproportion myopathy (ORPHA:2020, occasional)
- MSX1 (msh homeobox 1): Cleft lip and alveolus (ORPHA:141291, frequent); Oligodontia (ORPHA:99798, very frequent)
- MT-CO1 (mitochondrially encoded cytochrome c oxidase I): Genetic recurrent myoglobinuria (ORPHA:99845, occasional)
- MT-CO3 (mitochondrially encoded cytochrome c oxidase III): Genetic recurrent myoglobinuria (ORPHA:99845, occasional)
- MTRFR (mitochondrial translation release factor in rescue): Combined oxidative phosphorylation defect type 7 (ORPHA:254930, occasional); combined oxidative phosphorylation defect type 7 (OMIM:613559, 2/3)
- MYL2 (myosin light chain 2): Congenital fiber-type disproportion myopathy (ORPHA:2020, occasional)
- NAA20 (N-alpha-acetyltransferase 20, NatB catalytic subunit): intellectual developmental disorder, autosomal recessive 73 (OMIM:619717, 1/5)
- NECTIN1 (nectin cell adhesion molecule 1): Cleft lip and alveolus (ORPHA:141291, frequent)
- NEUROG1 (neurogenin 1): cranial dysinnervation disorder, congenital, with absent corneal reflex and developmental delay (OMIM:620469, 1/2)
- OBSCN (obscurin, cytoskeletal calmodulin and titin-interacting RhoGEF): Genetic recurrent myoglobinuria (ORPHA:99845, occasional)
- P4HA2 (prolyl 4-hydroxylase subunit alpha 2): Giant cell arteritis (ORPHA:397, very frequent)
- PAX9 (paired box 9): Oligodontia (ORPHA:99798, very frequent)
- PPP2R5D (protein phosphatase 2 regulatory subunit B'delta): Houge-Janssens syndrome type 1 (ORPHA:457279, very rare)
- PTPN22 (protein tyrosine phosphatase non-receptor type 22): Giant cell arteritis (ORPHA:397, very frequent)
- PYGM (glycogen phosphorylase, muscle associated): Glycogen storage disease due to muscle glycogen phosphorylase deficiency (ORPHA:368, very rare)
- PYROXD1 (pyridine nucleotide-disulphide oxidoreductase domain 1): myofibrillar myopathy 8 (OMIM:617258, 2/9)
- SELENON (selenoprotein N): Congenital fiber-type disproportion myopathy (ORPHA:2020, occasional)
- SLC39A14 (solute carrier family 39 member 14): hypermanganesemia with dystonia 2 (OMIM:617013, 1/1)
- SUMO1 (small ubiquitin like modifier 1): Oligodontia (ORPHA:99798, very frequent)
- TGFA (transforming growth factor alpha): Oligodontia (ORPHA:99798, very frequent)
- TP63 (tumor protein p63): Cleft lip and alveolus (ORPHA:141291, frequent)
- TPM2 (tropomyosin 2): Congenital fiber-type disproportion myopathy (ORPHA:2020, occasional)
- TPM3 (tropomyosin 3): Congenital fiber-type disproportion myopathy (ORPHA:2020, occasional)
- TUBB3 (tubulin beta 3 class III): Cortical dysgenesis with pontocerebellar hypoplasia due to TUBB3 mutation (ORPHA:300570, occasional)
- WNT10A (Wnt family member 10A): Oligodontia (ORPHA:99798, very frequent)
- WNT10B (Wnt family member 10B): Oligodontia (ORPHA:99798, very frequent)
